# regulation of chromosome organization

Organism: Canis lupus familiaris
Source: Gene Ontology annotations
Aspect: biological process
Evidence codes: IBA biological aspect of ancestor; IEA electronic annotation

Any process that modulates the frequency, rate or extent of a process involved in the formation, arrangement of constituent parts, or disassembly of a chromosome.

Genes annotated directly (1):
- CENPV (centromere protein V): involved in, IBA; IEA

Genes annotated directly: involved in, IEA (15):
INO80 RUVBL1 TFPT YY1 INO80E RUVBL2 WAPL ATRX INO80D ACTR8 NFRKB INO80B INO80C ACTR5 ACTL6A

Further genes annotated to more specific terms (110):
A0A8I3N564 A0A8I3NFQ4 A0A8I3NG29 A0A8I3P4A2 ACD ANAPC1 ANAPC11 ANAPC15 ANAPC2 ANAPC4 ANAPC5 ANAPC7 ATM AXIN2 BAZ1B BIRC5 BUB1 BUB1B CDC16 CDC20 CDC23 CDC27 CDK1 CDK2 CDK5RAP2
CENPE CHFR CTNNB1 CTPS1 DHX36 EP300 ERCC1 ERCC4 EXOSC10 FBXO4 FBXO5 FEN1 GEN1 GNL3 GNL3L HASPIN HDAC8 HECW2 IK KLHL22 KNTC1 LCMT1 LIG4 LOC100684931 LOC100687713
MACROH2A1 MAD1L1 MAD2L1 MAD2L1BP MAPK15 MCRS1 MOS MRE11 MYC NABP2 NAT10 NCAPD2 NCAPG NDC80 NEK6 NUMA1 PIF1 PLK1 POT1 PPP1R10 RAD21 RAD50 RMI2 RNF4 RTEL1
SENP6 SHCBP1L SIRT6 SKA3 SLF1 SLF2 SLX1A SLX4 SMC2 SMG5 SPDL1 STN1 TEN1 TERF1 TERF2 TERF2IP TEX14 TINF2 TNKS TNKS2 TPR TRAPPC12 TRIP13 TTK UBE2C
UPF1 USP44 XRCC1 XRCC3 XRCC5 YLPM1 ZNF207 ZW10 ZWILCH ZWINT

Identifier: GO:0033044
Synonyms: regulation of chromosome organisation
Parent terms: is a regulation of organelle organization
Regulates: regulates chromosome organization
Child terms with annotated genes: regulation of sister chromatid cohesion (9); regulation of telomere maintenance (46); regulation of sister chromatid segregation (55); regulation of chromosome condensation (6); regulation of kinetochore assembly (4); negative regulation of chromosome organization (46); positive regulation of chromosome organization (41)
